Albright like syndrome
Homo sapiens, Enrichr library Rare Diseases AutoRIF Gene Lists

Set type: genes associated with a disease
Resource: https://amp.pharm.mssm.edu/geneshot/

Genes (45):
- AIP (AHR interacting HSP90 co-chaperone)
- ARHGEF1 (Rho guanine nucleotide exchange factor 1)
- CDKN1B (cyclin dependent kinase inhibitor 1B)
- CNTNAP2 (contactin associated protein 2)
- COL4A1 (collagen type IV alpha 1 chain)
- DYNC2I1 (dynein 2 intermediate chain 1)
- FARP2 (FERM, ARH/RhoGEF and pleckstrin domain protein 2)
- GANAB (glucosidase II alpha subunit)
- GHRH (growth hormone releasing hormone)
- GNAS (GNAS complex locus)
- GPC1 (glypican 1)
- GPR35 (G protein-coupled receptor 35)
- GRB10 (growth factor receptor bound protein 10)
- HDAC4 (histone deacetylase 4)
- HDLBP (high density lipoprotein binding protein)
- HP (haptoglobin)
- IBSP (integrin binding sialoprotein)
- IGF1 (insulin like growth factor 1)
- IGF2 (insulin like growth factor 2)
- IGFBP3 (insulin like growth factor binding protein 3)
- ITCH (itchy E3 ubiquitin protein ligase)
- KIF1A (kinesin family member 1A)
- LAT (linker for activation of T cells)
- MEN1 (menin 1)
- MNX1 (motor neuron and pancreas homeobox 1)
- MSC (musculin)
- MTOR (mechanistic target of rapamycin kinase)
- NF1 (neurofibromin 1)
- PASK (PAS domain containing serine/threonine kinase)
- PKD1 (polycystin 1, transient receptor potential channel interacting)
- PKD2 (polycystin 2, transient receptor potential cation channel)
- POLE (DNA polymerase epsilon, catalytic subunit)
- PRKACA (protein kinase cAMP-activated catalytic subunit alpha)
- PRKAR1A (protein kinase cAMP-dependent type I regulatory subunit alpha)
- PRL (prolactin)
- PTGS2 (prostaglandin-endoperoxide synthase 2)
- PTH (parathyroid hormone)
- RHO (rhodopsin)
- SHH (sonic hedgehog signaling molecule)
- SMS (spermine synthase)
- SSB (small RNA binding exonuclease protection factor La)
- STK25 (serine/threonine kinase 25)
- TRH (thyrotropin releasing hormone)
- TWIST2 (twist family bHLH transcription factor 2)
- VIPR2 (vasoactive intestinal peptide receptor 2)
